GOBP_INTRACELLULAR_RECEPTOR_SIGNALING_PATHWAY
Mus musculus, MSigDB 2026.2.Mm, GO biological process

intracellular receptor signaling pathway

Exact source: GO:0030522

Members (474):
Parp1, Myo1f, Rorb, Stard10, Tnf, Nr1d1, Trim31, Fabp5, Pias2, Brcc3dc, Erbin, Trim68, Oas1d, Rigi, Rnf125, Tirap, Stat3, Oas1h, Zcchc3, Nlrp6, Nlrp3, Prkd1, Nploc4, Pepd, Ahrr,
Rxra, Rhoa, Mapk11, Paqr3, Nod2, Armh3, Tarbp2, Pou4f2, Alpk1, Banf1, Herc6, Xiap, Tlr3, Cyp7b1, Prmt5, Otulin, Nr0b1, Zdhhc9, Asxl1, Casp1, Esrrb, Pdk3, Mapk14, Vps11, Thrb,
Rnf7, Vps18, Tkfc, Cnot1, Nr3c1, Ppp6c, Rnf170, Casr, Rxrb, Slc19a1, Rarg, Ptges3, Brcc3, Cd86, Ptf1a, Kcnj8, Zdhhc3, Plin5, Irf2, Flt1, Nr2f6, Dhx58, Ccdc92, Aurkb, Nkx3-1,
Ptpn6, Esrrg, Ncor2, Trim65, Xpnpep1, Tnfaip3, Mefv, Nod1, Zmiz1, Strn3, Huwe1, Ar, Pparg, P2rx7, Bdnf, Ddx41, Rnf135, Abhd8, Thap11, Ptgis, Alox8, Nr4a1, Aldh1a2, Tcf21, Nr1h3,
Nr6a1, Ppt1, Irak1, Safb, Kdm4c, Lbh, Taf7, Hspa1b, Foxp1, Pak1, Elp6, Rora, Znrf4, Egfr, Rwdd1, Dhx33, Nr2f1, Map2k6, Jak2, Tax1bp1, Irf7, Calr, Trem2, Rtn4, Carm1,
Mavs, Hdac2, Itch, Brca1, Rara, Aars2, Nr1i2, Tlr8, Phb1, Rxrg, Tnip2, Twist1, Abhd2, Nr2e1, Src, Kmt2d, Ifi207, Hmga1, Ahr, Casp4, Hcfc2, AA986860, Sirt2, Gh, Ppp2ca,
Gm42742, Pld4, Nr2e3, Slc46a2, Epg5, Rnf34, Rarb, Psmc3ip, Bmal1, Rnf6, Hdac6, Cnot9, Ubr5, Phb2, Igtp, Actn4, Heyl, Oas1e, Ddx60, Srebf1, Irgm2, Snw1, Per1, Pikfyve, Oas3,
Gpatch3, Ptpn22, Peli1, Oasl1, Trim10, Znrf1, Zdhhc5, Ep300, Ufl1, Tbk1, Gsdmd, Alox15, Trim15, Kcnk13, Nodal, Daxx, Ntrk2, Vdr, Pou5f1, Trim25, Lats1, Rnf185, Tspan6, Ddx56, Prkdc,
Adcy7, Calcoco1, Klf9, Clock, Msr1, Ankrd17, Lsm14a, Gnas, Usp26, Greb1l, Prmt2, Trim11, Arnt, Ube2i, Mn1, Trerf1, Pla2g10, Errfi1, Hdac1, Rictor, Nr1h5, Cnot2, Lats2, Havcr2, Gprin3,
Enpp3, Ptprs, Tbx1, Inava, Aldh1a3, Nagk, Znfx1, Esrra, Washc4, Steep1, Usp18, Clpb, Pde3a, Rnf144a, Kank2, Zbtb7a, Gphb5, Ticam1, Becn1, Tlr7, Gm16364, Zdhhc4, Tcf7l2, Traf3ip3, Bmp2,
Ifih1, Tlr9, Kat5, Asxl2, Irf5, Rab7b, Paqr8, Nfkbia, Dab2, Klf2, Treml4, Skp2, Ctbp2, Ufm1, Gper1, Frk, Nr5a2, Ube3a, Nek7, Fam120a, Peli2, Mapk8, Syk, Arv1, Btk,
Usp15, Dnaja1, Nlrp1a, Safb2, Ywhah, Ywhae, Cyp27b1, Nedd4, Tgif1, Cptp, Plcg2, Tab1, Tlr6, Nr1h2, Foxa1, Isl1, Nr4a2, Hnf4g, Ufd1, Mul1, Cyp26a1, Scimp, Rbfox2, Usp50, Nlrc3,
Med1, Ppp5c, Zdhhc1, Nlrx1, Paqr7, Hspa1a, Pik3ap1, Snai2, Sec14l1, Esr1, Spsb3, Stmp1, Lamp2, Wbp2, Igf1, Kdm5d, Rftn1, Foxh1, Map2k3, Trim30a, Gbp5, Dhx35, Zfp536, Map3k20, Ogt,
Ddrgk1, Cry1, Cpt1a, Fbxl2, Akt1, Ripk2, Padi2, Nek9, Shq1, Lyplal1, Ppara, Trim3, Crkl, Irf1, Lyn, Ghrhr, Akap13, Rnf39, Nop53, Ppargc1b, Kdm3a, C1qbp, Unc93b1, Nr1h4, Or51e2,
Cry2, Ddx3x, Kmt2e, Pim1, Sfrp1, Lacc1, Fam120b, Atat1, Oas1a, Gbp2, Uba5, Or6a2, F2rl1, Ncoa3, Cdk12, Wdfy1, Nr5a1, Smpdl3a, Usp17le, Cd36, Esr2, Rorc, Hmga2, Dnaaf4, Trim69,
Gramd4, Ddx5, Hnf4a, Pum1, Ncoa1, Peli3, Abhd17a, Dhrs3, Rnf14, Tasl, Prcp, Fshr, Trex1, Tlr13, Hspa8, Smarca4, Tlr4, Nlrp1b, Riok3, Nr3c2, Ncoa2, Nr2c1, Trim24, Thra, Cd300ld3,
Ddx39a, Eif2ak2, Ufsp2, Cul5, Trim56, Csnk1a1, Trp63, Tifa, Stub1, Pld3, Cited2, Trip4, Nr4a3, Pgr, Rela, Sirt1, Jund, Srarp, Nr1i3, Oas1f, Ppard, Lep, Pten, Ranbp2, Zdhhc7,
Oas1c, Lmo3, Zc3hav1, Irgm1, Ccdc62, Mark4, Kat2a, Marchf5, Ezh2, Cnot3, Traf6, Scgb2a2, Zdhhc18, Map3k7, Pycard, Park7, Pum2, Gps2, Cyp26b1, Dpp8, Hmgb1, Crebrf, Ddx17, Dpp9, Ubqln1,
Gkn2, Ncor1, Fkbp4, Nr1d2, Aloxe3, Sting1, Kcnk6, Tmf1, Cgas, Ipo5, Zdhhc12, Nr2c2, Irf3, Slc15a4, Pcbp2, Pml, Slc15a2, Zfp366, Rsad2, Slc15a3, Cst11, Myd88, Irak4, Nr2f2
